Organism: Homo sapiens
Source: Harmonizome dataset GO Biological Process Annotations 2025
Set type: biological process
Association: gene-biological process associations from curated gene annotations
Measurement: association by literature curation

Genes (289):
MYRF, NCOA6, MIOS, NIPBL, PROP1, BCAN, MYT1, SOX15, CNTN1, CNTN6, SH3GL1, DMBX1, DCLK1, ZEB1, ABCB6, SH3GL3, NRCAM, RTN4, GRIN2D, PTPN11, DHX37, SOX12, GRIN2B, QKI, AFF2,
SHROOM2, MATCAP1, ROBO2, STAT3, TAGLN3, NES, CNTN5, SMARCA1, DSCAM, AHI1, APLP2, RNF103, APP, UBE3A, THOC6, NFASC, CYP26A1, EMX1, GPR158, CDK5RAP1, SLC23A1, B3GNT5, CDK5R2, CHST8, CYP26B1,
EEF1AKMT4-ECE2, CYP26C1, RBBP4, SOX3, DNER, GSTP1, POU6F2, EGR2, LIG4, SOX9, VPS13B, CDK5, ACAN, CDK5RAP2, PHF8, VCX2, VCAN, CXCR4, SOX2, ANKLE2, NR4A2, NPAS1, PRG2, CELSR1, PCDH18,
EPHA7, SHROOM4, NOTO, RAB18, GRIN2A, ADGRA2, PPT1, GIT1, ZIC3, ELP3, MFSD2A, SOX8, HPCAL4, VAX1, SOX6, NPTX1, GRIN2C, ZNF335, GLIS2, PBX3, AIM2, DSCAML1, EIF2B5, CTNS, SPTBN1,
NFIB, PTS, KDM4B, CDK5RAP3, ALDH3A2, CIC, PAX4, SCT, RTN1, DDIT4, JRKL, DHX30, AMIGO3, FOXR1, CLASP1, JHY, NDUFS4, DNAJC30, CLN5, LSR, CDK5R1, GPRIN1, POU3F3, ACD, JARID2,
RBBP7, SMOX, HAPLN2, NCKAP1, CNTNAP2, VCY, C3, RPS6KA3, MSI1, RPS6KA6, NKX2-1, NRG1, RTN3, ADGRG1, ATN1, PTEN, IL1RAPL2, POMK, SHH, SCIN, SP8, COX7B, VCX3B, AGTR2, PTCH1,
ARNT2, NHLH2, SZT2, CHD8, ZIC1, GSX1, C1QA, ZEB2, BGLAP, ADORA2A, VCX, SEMA6B, PHGDH, PLXNB2, SMG9, HESX1, TGFBR2, BPTF, UGT8, CHD7, SOX10, MAP1S, CNTN4, ATP6AP2, SOX14,
MOG, IER3IP1, LMTK1, HAPLN1, COL4A1, NPAS2, ALDH5A1, TBC1D23, HSPG2, DLX2, SLC6A17, MDGA1, PAX6, SLC8A3, PPP1R17, ATOH1, AMIGO1, NHEJ1, NF1, SPOCK1, ANAPC7, BRINP3, ROGDI, AFG2A, CX3CR1,
TUBGCP2, MEIS3, PBX2, ZIC5, ITGAM, SNTG2, MEIS2, APOD, TPPP, PBX4, SHC3, WWP1, PROX1, SOX21, SOX4, POU6F1, PBX1, ATXN1, HAP1, ATXN1L, ECRG4, GBA2, EML1, QARS1, BRINP2,
TIRAP, GSN, SCYL2, EOMES, UFC1, KLK6, ZIC2, UTP3, RELN, GRIK1, RTN2, ZIC4, HAPLN3, NKX2-2, TBR1, VAX2, EMX2, SERPINI1, MINK1, MACROH2A2, MEIS1, UFM1, MSI2, SH3GL2, NEUROG3,
APLP1, TMX2, HES5, SOX1, GRHL2, SIX3, MARCKS, GIT2, CA10, EIF2B2, FOXG1, FOXJ1, SLC2A1, PAX8, HAPLN4, BAG6, SOX11, NCAPG, ADAM23, ADAM22, ZBTB16, DCX, PITPNM1, AMIGO2, NMUR2,
VCX3A, BRINP1, UGP2, MNX1, MARCKSL1, PDGFC, S100B, PTPRZ1, SETD1A, RAB3GAP1, NHLH1, PRKN, PSPN, NCAN

Set: central nervous system development
The process whose specific outcome is the progression of the central nervous system over time, from its formation to the mature structure. The central nervous system is the core nervous system that serves an integrating and coordinating function. In vertebrates it consists of the brain, spinal cord and spinal nerves. In those invertebrates with a central nervous system it typically consists of a brain, cerebral ganglia and a nerve cord. (Gene Ontology, GO_0007417)
Link: http://amigo.geneontology.org/amigo/term/GO:0007417
